# hsa-miR-454-5p

Organism: Homo sapiens
Source: DIANA-TarBase v9

Targets supported by HITS-CLIP (193):
ABCF2-H2BK1, ACAP2, ADAR, ADGRB3, ADNP, ALDOA, ANKHD1-EIF4EBP3, ANKRD27, AP1G1, AP3S1, APH1A, API5, ARF6, ARL6IP1, ARPC2, ATP1B3, ATP6V0A2, ATP8B1, ATP9A, ATRN, ATXN7L3B, BCL11B, BIRC2, BRPF3, C18orf32,
CABLES2, CALM1, CAND1, CCDC97, CCT6A, CDC25A, CDC42SE1, CEBPB, CEP170, CHN1, CILK1, CLSTN1, CLTC, CPSF6, CRABP2, CSPP1, CTNNB1, DCAF8, DISP3, DVL2, E2F3, EEF1G, EIF3A, EIF4A2, EIF4EBP3,
EIF5B, ENSG00000255508, ENSG00000258465, ENSG00000260342, ENSG00000273398, ENSG00000289653, ENSG00000290315, EPRS1, ETV1, FAM91A1, FEM1C, FMC1-LUC7L2, FOXP1, GAB2, GABRB2, GIGYF1, GMEB1, GPATCH8, GPM6B, GPX3, H1-0, HARS1, HECTD4, HELLS, HIF1AN,
HIPK3, INTS2, IRF2BP2, JPT2, KAT6A, KDM5B, KIF23, KLF4, KMT2E, KPNA6, LOC112694756, LRATD2, LUC7L2, MEF2D, MFHAS1, MIER3, MRPL3, MSI2, MSL1, MTCH1, MTCL2, MYO1C, N4BP2L2, NAA25, NAA35,
NAP1L1, NARS1, NCOA2, NCOA6, NCOR2, NEK4, NEMF, NEMP1, NEXMIF, NFATC4, NFKB2, NOP56, NT5C3B, NUP160, NUP88, OGT, PA2G4, PACS1, PBRM1, PBX2, PCMT1, PCMTD1, PCSK2, PDLIM1, PHC3,
PIP5K1B, PITHD1, PJA2, PLCE1, PM20D2, PPP2R1A, PPP3R1, PRKX, PTCH2, PUS7, QKI, RAB25, RAB3B, RBM15, RC3H2, RFX7, RNF216, RNPEP, RPL17-C18orf32, RPS29, SBNO1, SCLY, SENP3, SENP3-EIF4A1, SEZ6L2,
SLC16A9, SLC7A14, SOBP, SPAG9, SPATA2, SPECC1L, SPECC1L-ADORA2A, SPIN1, SRPRA, SRRM4, SS18L1, SSTR2, STK38, TANC2, TENT4B, THBS1, TIA1, TIPARP, TIPRL, TLN1, TMEM117, TMEM208, TMEM69, TNPO3, TOMM70,
TOP3A, TPP2, TRAF2, TRIP10, TRPM4, TSKU, UBE2F-SCLY, USP7, VPS11, WAC, WIPF1, YARS1, ZBED6, ZBTB20, ZBTB4, ZFP36L1, ZMIZ1, ZMIZ2

Targets supported by HITS-CLIP, PAR-CLIP (42):
ITGA6, LOC128125822, ATL2, ARID2, HUWE1, CNOT6L, TOP2A, CDC42BPB, PRDX1, SYNCRIP, CDK16, ACTN4, MYH9, YWHAZ, G3BP1, AFF4, NPTN, USF1, ABCF2, SCRN1, LSM14A, ARHGEF12, SERTAD3, ARID1A, PPP1R10,
BCL2L1, ACVR1B, FLNB, SEC24C, ARPP19, BAG6, FRYL, EIF4G2, HERC2, IGF2R, ZFHX3, ZNF644, SNRNP200, SF3B3, CHP1, SMC3, TAB1

Targets supported by PAR-CLIP (243):
PLCG1, MBNL1, CHD7, PPTC7, PPP1R18, ECE1, ERBIN, PCNA, PEA15, ARPC3, WIPF2, GABARAPL1, SELENOW, EIF4B, MMGT1, EDARADD, SLC39A1, PPM1G, DPH6, DNAJC9, SLC7A1, ZFAND3, RPL37, DDX6, TKT,
DICER1, RADX, TAOK2, IQGAP1, NECTIN1, KRT8, ACOT9, UBC, FBXW11, KIF1C, CCM2, RGP1, REEP5, FOXK2, EIF2S3, WDR6, CHST3, FOXN3, CAV1, VARS1, SUMO3, PODXL, SRRM2, HIST1H3B, COPS6,
AGPAT1, KLHL18, IGF1R, COPA, UBE2Z, RBM25, DIAPH1, CDC42EP1, NHERF1, PSME3, NONO, MPDZ, KMT2D, SMC4, SOCS7, RCC2, PDS5B, AP3M1, POLG, CXCL5, ATP6AP1, PARP1, FJX1, UQCRC2, CLUH,
BCL9L, STING1, ZNF142, SP1, ABCB8, PLCB3, TNRC18, DYNC1H1, DPP9, KMT2A, H3C1, SLC25A3, DENND1A, REPIN1, SPEN, GTF2E1, OSBPL9, AGO1, KLF13, CACUL1, VPS25, IPO9, IPO7, SACK1A, COIL,
TBL2, IQGAP3, MEF2A, ERH, SNRPD3, TNRC6B, CDCP1, TAP2, ETS1, HBP1, ANKRD52, RAD54L2, NSD1, AREL1, GLG1, DCP1A, MAPK1, KDM6B, HNRNPL, SEMA6D, KRT80, WDR1, CEMIP2, CCNB2, PDIA6,
NCAPD2, PSMD2, CCT5, ATXN7L3, MEPCE, EIF4G1, LTBP2, RAB10, MACF1, BRWD3, MED15, SLC39A7, PSMG3, LARP1, WWC1, PYGO2, PLPPR2, ANXA5, UBE2K, ARHGEF11, SRRT, PRRC2C, UBN1, WSB1, C6orf132,
SLC2A1, SACS, POLR2A, ACLY, GRAMD1B, KIRREL1, NCDN, ALKBH5, WNK1, POU2F1, CAVIN1, LOXL2, BTBD3, ZNF407, TMEM259, HAX1, SCAF4, MBD6, SUDS3, NAV1, SMARCC1, PEBP1, MDM2, SDC4, ACBD3,
DMXL1, DYNLL2, NFIC, ATP2A2, SERTAD1, AHNAK, PSMB5, KPNB1, PTPRF, ACSL4, ALS2, DLG5, LRP10, AGPAT3, BUB1, CYB561A3, PGD, SPAG5, EEF1A2, CACNB1, MORF4L2, TNPO2, NAA10, PIGT, PPP2R5D,
STC2, ASB8, PRMT6, CREBBP, CCNT2, DCPS, HYOU1, NLE1, FHIP1B, CCT7, EPHA2, TMEM132A, ALAD, AP2M1, ABCC3, FOSL2, RERE, ATP6V1F, SSRP1, GDF11, DNAJC5, TMBIM1, FNBP1L, BLTP2, TRIM27,
ARHGDIA, ACIN1, EGR1, CTSA, CDC27, JAG1, DLST, TRERF1, AP2B1, HK1, HNRNPF, LTA4H, PKM, MECP2, TCF3, SIK1, RALGAPB, HMOX2
